# arthritis

Organism: Homo sapiens
Source: Harmonizome dataset HPO Gene-Disease Associations
Set type: phenotype
Association: gene-phenotype associations by mapping disease genes to disease phenotypes
Measurement: association by data aggregation

Arthritis (from Greek arthro-, joint + -itis, inflammation; plural: arthritides) is a form of joint disorder that involves inflammation of one or more joints. (Experimental Factor Ontology, EFO_0005856)

Genes (128):
GJB2, IL6, COL11A1, IGLL1, LEMD3, COL9A2, EPCAM, CES1, MIF, COL9A3, CLCN7, CFI, STAT4, COL1A1, DNASE1L3, HPGD, AIP, MMP2, PRG4, COL1A2, TRAPPC2, CD247, MMP14, COL9A1, LMX1B,
IL12B, SCARB2, ANKRD55, HPRT1, PHEX, GLA, COL5A1, HLA-DRB1, RAG2, SLCO2A1, TYK2, FBN1, CCN2, MLX, IRF5, COMT, MATN3, CTSC, GP1BB, NOD2, MUC1, KIF22, ABCG8, UMOD, C1R,
FGFR3, IL10, KIF7, ARVCF, PRKAR1A, HGD, CANT1, WIPF1, MVK, TNFRSF1A, PSTPIP1, COL11A2, CD79A, CAV1, TBX1, OCRL, PTPN22, MMP13, IL2RB, CD79B, ACAN, STAT3, EXT2, GBA1, TCF3,
G6PC1, C4A, COL5A2, UFD1, HIRA, PTPN2, HNF1B, NLRP3, AGA, ASAH1, TNXB, GDF5, COL3A1, BLNK, IL2RA, GJB6, EXT1, TLR4, WAS, ATP7B, PIK3R1, SLC26A2, ANKH, TF, LBR,
PRPS1, COL2A1, RAG1, IL23R, PFKM, LPIN2, SMAD3, HOXD10, CCR6, ADA2, ACP5, MEFV, ABCG5, HDAC8, FAS, GNAS, HLA-B, GHR, IGHM, LRRC8A, LRBA, CCN6, SLC37A4, COMP, IL12RB2,
TRPS1, BTK, TREX1

Link: http://compbio.charite.de/hpoweb/showterm?id=HP:0001369
